U1 snRNA binding
Drosophila melanogaster, Gene Ontology annotations

Binding to a U1 small nuclear RNA (U1 snRNA).

Identifier: GO:0030619
Parent terms: is a snRNA binding
Aspect: molecular function
Evidence codes: IBA biological aspect of ancestor; IDA direct assay; IEA electronic annotation; ISS sequence or structural similarity

Genes annotated directly (5):
- msk (moleskin): enables, IDA PMID:23885126
- snf (sans fille): enables, IDA PMID:19727396; IDA PMID:20455544; IBA
- snRNP-U1-70K (small ribonucleoprotein particle U1 subunit 70K): enables, IEA; ISS; IBA
- snRNP-U1-C (small ribonucleoprotein particle U1 subunit C): enables, IEA
- Snup (Snurportin): enables, IDA PMID:23885126
